Organism: Homo sapiens
Source: Enrichr library ProteomicsDB 2020
Set type: proteins with high abundance in a cell line or tissue by mass spectrometry
Resource: https://www.proteomicsdb.org/

Genes (341):
AAAS ABCC5 ABCD1 ABHD6 ACOT7 ACSL1 ACSL3 ACSS3 ADPGK AHDC1 AIFM2 AKT3 ALDH1A3 ALDOA ANK2 ANKFY1 ANKS1A ANP32A ANXA2 ANXA5 AP3S2 AP5S1 ARFRP1 ARHGAP1 ARHGAP31
ARHGAP39 ARHGEF11 ARL2BP ARMC9 ASAH1 ATM ATP12A ATP1B3 ATP6V1B2 ATP6V1E1 ATP7A B3GAT3 B3GLCT BARD1 BCOR BNIP2 BNIP3L C5orf22 CALU CAMLG CAPG CAPN2 CASP1 CASP2 CASZ1
CBFA2T2 CBFB CBR1 CBR3 CCDC33 CCDC88C CD276 CD63 CD81 CDC42 CDH2 CENPM CENPS CHP1 CHPF CISD3 CLCN7 CNEP1R1 CNN3 CNP CNRIP1 COMMD5 COMMD9 CPNE8 CRADD
CSPG4 CSPP1 CTHRC1 CTSA CTSB CYB5R3 CYP27A1 DCLK1 DCPS DDX59 DHX34 DIP2A DOCK4 DSTN DSTYK DTWD2 DUSP23 ECM1 EDEM3 ENO1 ENTPD6 EOGT EPB41L3 EPC1 EPS8
ERBB3 ERCC1 ESYT2 EVI5 FAAP100 FAHD2A FANCI FAR1 FBXO11 FCER1G FEM1B FHIP2B FIGNL1 FKBP14 FLCN FLG2 FMN1 FPGT GET1 GGCX GLCE GMPR GNPDA1 GNPTAB GPI
GPNMB GRAMD4 GSN GSTM4 GSTP1 GTF2IRD1 HADHA HDAC4 HEXA HLCS HPS5 HRNR HSDL1 IGSF3 IL1RAP IPO13 IQGAP3 ISCA1 ITGB8 ITPA KANK1 KCTD15 KDELR1 KDELR2 KDELR3
KDM6A KIF3C KRT1 KRT10 KRT2 KRT9 KRTCAP2 LARP6 LATS1 LGALS1 LMTK2 LPCAT2 LRP8 LZTFL1 MANSC1 MAP3K6 MBNL2 METTL9 MFN1 MGST3 MIMS1 MIMS2 MMP14 MNT MSRB2
MTMR2 MYO1C NAE1 NAMPT NCAPG2 NCS1 NDEL1 NFIX NOMO2 NPC1 NQO1 NRCAM NRP2 NT5DC3 NTAN1 NUDT19 OSBPL1A OSBPL5 P2RX4 PDYN PEPD PFKFB3 PFN1 PGM1 PHF12
PHF21A PHLDA2 PIR PKM PLA2G15 PLCG1 PLXNA1 PLXNA2 PMM1 POLI PPM1F PPP2R3A PRKAR1A PRKD1 PRMT7 PSENEN PTPN9 PUS7 PXMP4 PYROXD1 QDPR QPCTL RAB14 RAB22A RAB31
RAB32 RAB38 RAB39A RAB5C RAB7A RALGPS2 RBFA RCCD1 RCN3 REST RETSAT RGL2 RHOT2 RIN1 RNF14 RNF185 RNMT RPP25 RTN2 S100A1 S100B SAMD4B SELENON SELENOS SENP6
SEPTIN11 SFXN3 SH3BP4 SHMT1 SHPK SIK2 SLC23A2 SLC25A13 SLC27A1 SLC35F3 SLC41A3 SLC67A1 SLFN11 SMPD1 SMYD4 SNCA SNX14 SNX30 SNX4 SORD SORT1 SPG21 SPIRE1 SPRYD7 SREBF2
SRI SRPRB SSH1 ST3GAL4 STARD13 STK11IP STX3 STXBP1 SUMO3 SYNGR1 SYNJ1 TALDO1 TANC1 TATDN3 TBC1D7 TBX3 TDRD7 TFCP2 THEM4 TIMM17A TIMM50 TIMP2 TLE1 TMCO4 TMEM120A
TMEM123 TMEM14C TMEM65 TMX4 TNRC18 TNRC6C TOR1B TPCN1 TPRG1L TRERF1 TRIM2 TRIM3 TRMU TSPAN4 TTL TUBB TUBB2A TWF2 TXNDC15 TXNDC5 UACA UAP1L1 UBA3 UBE2B UBL3
UBXN6 UFSP2 UGGT2 UPP1 USP33 USP40 VAMP3 VAT1 VMA21 WASL WDR73 WDR81 YBEY ZBTB2 ZFYVE16 ZNF24

Gene list: Melanoma M14 BTO:0002805 P003817
